# Abcc9 (ATP-binding cassette, sub-family C member 9) (part 1 of 2)

Organism: Mus musculus
Source: TFLink, small- and large-scale evidence

Targets (4841):
1700010I14Rik, 1700013G24Rik, 1700018B08Rik, 1700020N01Rik, 1700028J19Rik, 1700069L16Rik, 1700109H08Rik, 1700113H08Rik, 1810049J17Rik, 2210418O10Rik, 2310022A10Rik, 2310061I04Rik, 2510039O18Rik, 2700049A03Rik, 2810408A11Rik, 3110018I06Rik, 3300002I08Rik, 4930432M17Rik, 4930469K13Rik, 4930516K23Rik, 4930518I15Rik, 4930519G04Rik, 4930558K02Rik, 4931422A03Rik, 4931429L15Rik,
4933414I15Rik, 4933424G06Rik, 4933427D14Rik, 6430548M08Rik, 6430550D23Rik, 8030474K03Rik, 9530068E07Rik, A630001G21Rik, A730061H03Rik, A730071L15Rik, AA986860, Aadac, Aadat, Aars1, Aasdh, Aass, Aatk, Abca1, Abca12, Abca14, Abca8b, Abcb10, Abcb1b, Abcb4, Abcb9,
Abcc12, Abcc5, Abcc6, Abcd3, Abcf1, Abcg3, Abcg4, Abcg5, Abhd12b, Abhd16a, Abhd17a, Abhd18, Abhd3, Abhd5, Abi1, Abitram, Ablim1, Ablim2, Abt1, Acacb, Acad10, Acad11, Acad12, Acad8, Acadl,
Acadm, Acadvl, Acat2, Acbd3, Acbd6, Accs, Acer2, Acer3, Acin1, Ackr4, Acnat1, Aco2, Acot13, Acot4, Acox3, Acp5, Acp6, Acp7, Acrv1, Acsl1, Acsl5, Acsl6, Acss1, Acss2, Actl6a,
Actn2, Actn4, Actr1b, Actr3, Actr5, Actrt2, Acvr1, Acyp1, Adam15, Adam17, Adam19, Adam22, Adam9, Adamts1, Adamts13, Adamts17, Adamts2, Adamts3, Adamtsl2, Adamtsl3, Adar, Adarb1, Adat3, Adck5, Adcy10,
Adcy3, Add1, Adgra2, Adgra3, Adgrb1, Adgrf3, Adgrg5, Adgrl3, Adgrl4, Adgrv1, Adh6b, Adk, Adnp2, Adpgk, Adprm, Adra1a, Adra1b, Adra2c, Adrb2, Adsl, Adss2, Afdn, Aff1, Aff4, Afg1l,
Afg3l1, Afmid, Afp, Aftph, Aga, Agap2, Agbl3, Agbl4, Agbl5, Aggf1, Agk, Ago3, Agpat3, Agpat4, Agr2, Agrn, Agrp, Ahcyl2, Ahsg, Aida, Aifm3, Aig1, Ak1, Ak3, Ak4,
Ak5, Ak6, Akain1, Akap1, Akap11, Akap7, Akap9, Akip1, Akr1b1, Akr1b7, Akr1b8, Akr1c19, Akt1, Akt1s1, Akt2, Aktip, Alcam, Aldh16a1, Aldh18a1, Aldh1a2, Aldh1a3, Aldh1l2, Aldh7a1, Aldob, Alg1,
Alg13, Alg2, Alg3, Alkbh6, Alms1, Alpl, Als2cl, Ambra1, Amer2, Amfr, Ammecr1l, Amotl2, Ampd1, Ampd2, Amy1, Amz1, Anapc2, Anapc4, Anapc7, Ang2, Angel1, Angel2, Angpt1, Ank2, Ank3,
Ankar, Ankdd1b, Ankfy1, Ankib1, Ankle1, Ankra2, Ankrd12, Ankrd13b, Ankrd13c, Ankrd17, Ankrd2, Ankrd34b, Ankrd35, Ankrd40, Ankrd40cl, Ankrd42, Ankrd44, Ankrd50, Anks1, Anks1b, Ankzf1, Ano1, Ano2, Ano6, Ano7,
Anp32a, Anxa2, Anxa3, Anxa8, Aoc3, Aopep, Aox3, Ap1g1, Ap1m1, Ap1s3, Ap2a1, Ap2b1, Ap2m1, Ap3b2, Ap3m1, Ap3m2, Ap3s2, Ap4b1, Ap5m1, Ap5z1, Apba2, Apc, Aph1a, Aph1b, Apip,
Aplnr, Aplp1, Apobr, Apol6, Apold1, Apon, Aptx, Aqp2, Aqp8, Araf, Arap1, Arap2, Arcn1, Arel1, Arf1, Arf4, Arfgap1, Arfgef1, Arfrp1, Arhgap1, Arhgap11a, Arhgap12, Arhgap20, Arhgap21, Arhgap22,
Arhgap26, Arhgap27, Arhgap29, Arhgap31, Arhgap39, Arhgap4, Arhgap42, Arhgap8, Arhgap9, Arhgdig, Arhgef1, Arhgef10l, Arhgef16, Arhgef18, Arhgef2, Arhgef3, Arhgef37, Arhgef38, Arhgef39, Arhgef7, Arid1b, Arid2, Arid3a, Arid3b, Arid4b,
Arih2, Arl10, Arl14, Arl14ep, Arl15, Arl4a, Arl6ip6, Armc10, Armcx4, Armcx5, Armcx6, Arpc5, Arpp21, Arrb1, Arrdc2, Arrdc3, Art3, Art4, Asap1, Asap2, Asb14, Asb15, Asb6, Asb8, Ascc2,
Ascl1, Asf1b, Asgr1, Ash1l, Asl, Asns, Asnsd1, Aspg, Asph, Asphd1, Asphd2, Ass1, Astl, Astn2, Asxl1, Asxl2, Atad3a, Atcay, Atf1, Atf4, Atf5, Atf6, Atf7ip, Atg13, Atg16l2,
Atg2a, Atg7, Atg9a, Atic, Atl2, Atosb, Atp10d, Atp11b, Atp1a1, Atp1a3, Atp1b3, Atp5f1a, Atp5f1b, Atp5f1c, Atp5f1d, Atp5if1, Atp5me, Atp5mf, Atp5po, Atp6ap2, Atp6v0a1, Atp6v0b, Atp6v1b2, Atp6v1c1, Atp6v1c2,
Atp6v1e1, Atp6v1g2, Atp8a1, Atp8a2, Atp8b2, Atpaf1, Atr, Atrip, Atrn, Atxn2, Atxn3, Atxn7l1, Atxn7l3, AU018091, AU040320, AU041133, Aup1, Aurkc, Aven, Avpi1, Avpr1a, AW554918, Axdnd1, Axin2, AY074887,
Azin1, Azin2, B2m, B3galnt2, B3galt5, B3gnt5, B430305J03Rik, B4galnt1, B4galt4, Bahd1, Baiap2l1, Bak1, Barhl1, Batf2, Batf3, Baz1a, Baz1b, Baz2b, BB014433, Bbs10, Bbs2, Bbs4, Bbs5, Bbs9, BC025920,
Bcam, Bcas1, Bcas3, Bcat1, Bckdhb, Bcl2l1, Bcl2l15, Bcl6b, Bcl7a, Bcl9, Bclaf1, Bclaf3, Bco2, Bcorl1, Bdh1, Bdh2, Bdnf, Bdp1, Becn2, Bend3, Bend5, Bet1, Bid, Bin2, Birc3,
Birc6, Blmh, Bloc1s2, Bloc1s6, Bltp1, Bltp3a, Blzf1, Bmf, Bmi1, Bmp10, Bmpr2, Bnc2, Bnip2, Bnip3, Bnip5, Boc, Bok, Bola2, Boll, Bpifa2, Bpifc, Bpnt2, Brap, Brcc3, Brd2,
Brd4, Brd8, Brdt, Brf2, Brpf1, Brpf3, Brsk2, Brwd1, Bsdc1, Bsn, Bst2, Btbd16, Btbd6, Btf3, Btla, Btn2a2, Btnl1, Bub3, Bud13, Bud23, Bzw1, C130050O18Rik, C1galt1, C1qtnf12, C1qtnf2,
C1ra, C2, C2cd3, C2cd4b, C2cd5, C3, C3ar1, C5ar2, C730034F03Rik, C9, Ca10, Ca2, Ca3, Ca9, Cab39, Cabin1, Cacna1a, Cacna1s, Cacna2d4, Cacnb2, Cacnb4, Cacng1, Cacng2, Cacybp, Cad,
Cadm2, Cadm3, Cadps2, Cage1, Calhm5, Calhm6, Calm1, Calm2, Calm3, Calml3, Calu, Camk2a, Camk2g, Camkmt, Camkv, Cand1, Canx, Cap1, Capn15, Capn3, Capn5, Capns1, Caprin1, Capza2, Capzb,
Card14, Carf, Carhsp1, Caskin2, Casp2, Casp8, Casp8ap2, Casr, Casz1, Catspere2, Cav1, Cav2, Cbarp, Cbfa2t3, Cbr4, Cbx7, Cc2d1b, Cc2d2a, Ccar2, Ccdc110, Ccdc12, Ccdc120, Ccdc121rt3, Ccdc127, Ccdc137,
Ccdc141, Ccdc146, Ccdc15, Ccdc158, Ccdc163, Ccdc169, Ccdc170, Ccdc174, Ccdc177, Ccdc18, Ccdc180, Ccdc186, Ccdc192, Ccdc30, Ccdc34, Ccdc38, Ccdc39, Ccdc40, Ccdc42, Ccdc59, Ccdc63, Ccdc71, Ccdc73, Ccdc83, Cchcr1,
Ccl11, Ccl17, Ccm2, Ccn1, Ccn4, Ccnd3, Ccne1, Ccne2, Ccnf, Ccng2, Ccnh, Ccnl1, Ccpg1, Ccr7, Ccser2, Cct4, Cct8, Ccz1, Cd177, Cd180, Cd1d2, Cd200r3, Cd209c, Cd209d, Cd226,
Cd276, Cd300lb, Cd300lg, Cd34, Cd36, Cd48, Cd53, Cd55, Cd68, Cd82, Cdan1, Cdc123, Cdc14a, Cdc16, Cdc20, Cdc23, Cdc25c, Cdc34, Cdc37l1, Cdc40, Cdc42bpa, Cdc42ep3, Cdc42ep4, Cdc42se1, Cdc73,
Cdca2, Cdca3, Cdca5, Cdh13, Cdh18, Cdh20, Cdh23, Cdh4, Cdh5, Cdin1, Cdip1, Cdk13, Cdk16, Cdk18, Cdk2, Cdk2ap2, Cdk4, Cdk5rap1, Cdk5rap2, Cdk5rap3, Cdk7, Cdkal1, Cdkn1b, Cdkn2a, Cdnf,
Cdon, Cds1, Cdsn, Cdv3, Cdyl, Cebpz, Cela3b, Celf1, Celf2, Celf6, Celsr2, Cenpc1, Cep112, Cep120, Cep131, Cep135, Cep162, Cep170, Cep170b, Cep20, Cep250, Cep295, Cep41, Cep44, Cep55,
Cep57, Cep57l1, Cep63, Cep68, Cep70, Cep72, Cep89, Cep95, Cep97, Cercam, Ces1c, Ces1f, Ces2a, Ces2h, Cfap100, Cfap210, Cfap251, Cfap298, Cfap58, Cfap65, Cfap69, Cfap74, Cga, Chac2, Chadl,
Chchd1, Chchd3, Chchd5, Chd1l, Chd2, Chd6, Chd7, Chd8, Chdh, Chek1, Chfr, Chi3l1, Chia1, Chkb, Chl1, Chmp2b, Chmp3, Chmp4b, Chmp4c, Chmp7, Chrna1, Chst10, Chst2, Chst8, Chsy3,
Chtf18, Chuk, Ciao2b, Ciart, Cic, Cidea, Cilk1, Cimip2a, Cimip3, Cimip4, Cimip5, Cirbp, Cisd2, Cisd3, Cish, Cit, Ciz1, Ckap5, Ckmt1, Cks1b, Cks1brt, Clasp1, Clasp2, Clcc1, Clcn2,
Clcn7, Clcnka, Cldn12, Cldn15, Cldn18, Cldn6, Cldn7, Clec10a, Clec11a, Clec18a, Clec2d, Clec2l, Clec2m, Clec4g, Clic1, Clic4, Clic6, Clint1, Clip1, Clk1, Clk2, Cln3, Clpb, Clrn1, Clspn,
Clstn3, Clta, Clybl, Cmbl, Cmc2, Cmip, Cmklr1, Cmtm7, Cnep1r1, Cnga3, Cnih3, Cnih4, Cnn3, Cnot1, Cnot10, Cnot7, Cnppd1, Cnpy3, Cntln, Cntn4, Cntrl, Coasy, Cobll1, Coch, Cog2,
Cog3, Cog4, Cog8, Col16a1, Col1a1, Col25a1, Col26a1, Col2a1, Col4a1, Col4a3, Col5a1, Col7a1, Col8a2, Colq, Commd2, Commd3, Commd8, Comtd1, Copa, Copb1, Copg1, Cops5, Cops7a, Copz2, Coq3,
Coq4, Coq8a, Coq8b, Coq9, Coro1a, Coro1c, Coro2b, Coro7, Cox10, Cox15, Cox16, Cox17, Cox18, Cox19, Cox5b, Cox5b-ps, Cox6c, Cox7b, Cox7c, Cox8c, Cpa2, Cpa6, Cpd, Cpeb2, Cped1,
Cpn1, Cpne2, Cpne4, Cpne6, Cpne9, Cpox, Cps1, Cpsf4, Cpsf4l, Cpt1b, Cpt1c, Cpt2, Cpz, Cracdl, Cramp1, Creb3, Crebl2, Crebzf, Creld1, Crem, Crh, Crhr2, Crip1, Crlf1, Crmp1,
Crnn, Crocc, Crp, Crtc1, Crtc2, Crybb2, Cryga, Cryzl1, Csde1, Cse1l, Csmd1, Csmd2, Csn1s2a, Csnk1a1, Csnk1e, Csnk1g1, Cspg4b, Cspg5, Cst6, Cst7, Cstdc2, Cstf2, Cstf3, Ctbp2, Ctbs,
Ctc1, Ctcf, Ctdspl, Cth, Cthrc1, Ctif, Ctnna1, Ctnnal1, Ctnnb1, Ctnnd1, Ctps1, Ctps2, Ctr9, Ctrc, Ctsa, Ctsb, Ctsc, Ctxnd1, Cul4a, Cul5, Cul9, Cutc, Cux1, Cux2, Cwc15,
Cwc22, Cxadr, Cxcl10, Cxxc4, Cyb561, Cyb561d2, Cyb5r1, Cyb5rl, Cyct, Cyfip1, Cyp11a1, Cyp11b2, Cyp17a1, Cyp27b1, Cyp2ab1, Cyp2b10, Cyp2b23, Cyp2c29, Cyp2r1, Cyp3a11, Cyp3a16, Cyp46a1, Cyp4b1, Cyp4f40, Cyp51,
Cyren, Cys1, Cystm1, Cyth2, Cytl1, Czib, D130043K22Rik, D130052B06Rik, D16Ertd472e, D330020A13Rik, D3Ertd751e, D430019H16Rik, D630036H23Rik, Dab1, Dag1, Dap, Dap3, Dapk1, Dapk3, Dars2, Daxx, Dcaf10, Dcaf11, Dcaf17, Dcaf8,
Dcbld1, Dcdc2b, Dclre1c, Dcp1b, Dcst1, Dctd, Dctn1, Dcun1d4, Dcun1d5, Ddb1, Ddit3, Ddn, Ddr1, Ddt, Ddx1, Ddx10, Ddx31, Ddx4, Ddx49, Ddx52, Ddx55, Defb45, Defb46, Dennd1a, Dennd2a,
Dennd3, Dennd4b, Denr, Depdc1a, Depdc5, Derl1, Derl3, Desi1, Det1, Deup1, Dexi, Dffa, Dgat1, Dgat2, Dgcr8, Dgka, Dgke, Dgkq, Dgkz, Dhcr7, Dhrs3, Dhx16, Dhx30, Dhx33, Dhx35,
Dhx40, Dhx58, Dhx9, Diaph1, Diaph3, Dip2a, Dip2b, Dis3l2, Disp1, Disp3, Dkc1, Dkk2, Dlc1, Dlec1, Dlg1, Dlg2, Dlg5, Dlgap1, Dlgap2, Dlgap3, Dlgap4, Dlk2, Dlx4, Dmpk, Dmrta1,
Dmrtc2, Dmxl1, Dmxl2, Dna2, Dnaaf1, Dnaaf4, Dnaaf8, Dnah11, Dnah12, Dnah14, Dnah17, Dnai1, Dnaja1, Dnajb11, Dnajb12, Dnajb4, Dnajb5, Dnajb6, Dnajc1, Dnajc10, Dnajc11, Dnajc13, Dnajc16, Dnajc24, Dnajc7,
Dnal1, Dnase1, Dnase2a, Dner, Dnlz, Dnm1, Dnm2, Dnm3, Dnmt1, Dnmt3b, Dnttip1, Dnttip2, Doc2b, Doc2g, Dock1, Dock10, Dock11, Dock3, Dohh, Dok2, Dok4, Dolpp1, Dop1a, Dpagt1, Dpf1,
Dpf3, Dpm1, Dpp6, Dpp8, Dpy19l1, Dpy30, Dpysl5, Dram2, Drc1, Drc2, Drd1, Drg1, Drg2, Dscc1, Dsp, Dst, Dtd2, Dtwd2, Dtx2, Dus2, Dusp13, Dusp14, Dusp15, Dusp23, Dusp3,
Dusp6, Dux, Duxf3, Dync1i1, Dync1i2, Dync2h1, Dync2li1, Dynll2, Dynlt1, Dynlt3, Dyrk3, Dyrk4, Dysf, Dytn, Dzank1, E030030I06Rik, E130114P18Rik, E2f3, E2f5, E2f7, Eapp, Ears2, Ebag9, Ebf1, Ebf2,
Ece2, Ech1, Echdc2, Eci1, Eci2, Ecm1, Ecrg4, Ecscr, Ecsit, Ect2, Edaradd, Edc4, Edrf1, Eef1akmt4, Eef1g, Eef2k, Efcab11, Efcab3, Efcab5, Efcab7, Efna3, Eftud2, Egln1, Egln2, Egr4,
Ehd1, Ehd2, Ehmt2, Ei24, Eid1, Eif1ad7, Eif2a, Eif2ak2, Eif2ak3, Eif2b2, Eif2b4, Eif2s3x, Eif3d, Eif4e, Eif4ebp1, Eif4enif1, Eif4g2, Eif4g3, Eif5, Eif5b, Elapor1, Elapor2, Elf3, Elf4, Elk4,
Ell2, Elmo1, Elmo3, Eln, Eloa, Eloc, Elovl1, Elovl2, Elovl4, Elovl5, Elp1, Emc1, Emc2, Emc4, Emc7, Emc9, Emd, Eme1, Emg1, Eml1, Eml2, Eml6, Emsy, Enah, Endog,
Eng, Enkd1, Eno3, Eno4, Entpd2, Entr1, Epb41, Epb41l4a, Epb41l5, Epc1, Epha1, Epha4, Epha6, Epha7, Ephb2, Ephx1, Ephx3, Epn1, Epn3, Eps15, Eps8, Epyc, Eqtn, Erap1, Ercc1,
Ercc3, Ercc6l, Ercc6l2, Erg28, Eri3, Erich3, Erich5, Ermp1, Ern2, Erp27, Erp29, Esam, Espn, Esr1, Esr2, Esrp2, Esyt2, Esyt3, Etfbkmt, Etl4, Etnppl, Ets1, Etv1, Etv4, Etv5,
Etv6, Evc2, Evi2a, Evi2b, Evi5l, Evl, Exoc1, Exoc5, Exoc7, Exosc10, Exosc4, Exosc8, Exph5, Ext2, Extl1, Eya1, Eya2, Eya3, Eya4, Ezh2, Ezr, F11, F8, F930017D23Rik, Fa2h,
Fadd, Fads2, Faf2, Fah, Fam110a, Fam110b, Fam117b, Fam120c, Fam124b, Fam133b, Fam149a, Fam161a, Fam168a, Fam169a, Fam170b, Fam187b, Fam193a, Fam20a, Fam20c, Fam72a, Fam76b, Fam78a, Fan1, Fanca, Fancc,
Fanci, Fancl, Fasl, Fastkd1, Fat1, Fbln7, Fbn1, Fbp1, Fbrs, Fbxl12, Fbxl20, Fbxl5, Fbxl6, Fbxl8, Fbxo15, Fbxo27, Fbxo33, Fbxo34, Fbxo38, Fbxo5, Fbxo8, Fbxo9, Fbxw11, Fbxw17, Fbxw2,
Fbxw4, Fbxw7, Fcf1, Fcgbpl1, Fcho1, Fcor, Fdps, Fem1a, Fermt1, Ferry3, Ffar2, Fgb, Fgd1, Fgd3, Fgd4, Fgd5, Fgf10, Fgf20, Fgf4, Fgf5, Fgf8, Fgfr1, Fgfr1op2, Fgfr2, Fgfr4,
Fgl2, Fgr, Fhad1, Fhip1a, Fhip2b, Fhl1, Fign, Fignl1, Fis1, Fitm1, Fjx1, Fkbp3, Fkbp5, Fkbp6, Fkbpl, Fktn, Flg, Flot2, Flt3, Flywch1, Fmn2, Fmnl1, Fmnl2, Fmo2, Fmo3,
Fmo4, Fmod, Fn1, Fn3k, Fnbp1, Fnbp1l, Fnbp4, Fndc1, Fndc3a, Fnta, Fntb, Focad, Folr1, Folr2, Fosb, Fosl1, Foxa1, Foxf1, Foxj2, Foxj3, Foxm1, Foxn4, Foxo3, Foxo6, Foxp1,
Foxp4, Fpgs, Frat2, Frem2, Frg1, Frg2f1, Frmd4a, Frmd4b, Frmd5, Frrs1, Fry, Fryl, Frzb, Fscn1, Fsd1, Fsd1l, Fstl5, Ftl1, Ftsj3, Fubp1, Fubp3, Fuca1, Fundc2, Fundc2b, Fut7,
Fxyd5, G0s2, G3bp1, G3bp2, G6pdx, Gaa, Gabpa, Gabpb1, Gabra1, Gabra6, Gabrb1, Gabrg3, Gadd45g, Gak, Galnt12, Galnt15, Galnt2, Galnt4, Galr1, Gamt, Gapdhs, Gapvd1, Gar1, Garin1a, Garin3,
Garre1, Gart, Gask1b, Gatad1, Gatad2a, Gba1, Gba2, Gbf1, Gbp5, Gclc, Gclm, Gdpd3, Gdpd4, Gdpd5, Get4, Gfm2, Gfra2, Gga3, Ggcx, Ggn, Ggnbp1, Ggnbp2, Ggps1, Ggt1, Ggt7,
Ggta1, Ghdc, Ghr, Ghrh, Ghsr, Gid8, Gigyf2, Gimap6, Gimap8, Gin1, Ginm1, Gins1, Gins2, Gipc2, Gipc3, Gja1, Gjd4, Gldn, Gle1, Glg1, Glipr1, Glipr1l1, Glis2, Glrx2, Gls,
Gls2, Glt6d2, Glt8d2, Glud1, Gm10032, Gm10198, Gm10549, Gm10684, Gm10715, Gm10717, Gm10718, Gm10719, Gm10720, Gm10722, Gm10762, Gm10782, Gm10837, Gm10959, Gm11037, Gm11042, Gm11084, Gm11110, Gm11149, Gm11168, Gm14401,
Gm15217, Gm15557, Gm17535, Gm19345, Gm20422, Gm20538, Gm20547, Gm20721, Gm21411, Gm21738, Gm21954, Gm2381, Gm26566, Gm26920, Gm26938, Gm26992, Gm28036, Gm28308, Gm28557, Gm28778, Gm29427, Gm3453, Gm3625, Gm37240, Gm3727,
Gm4131, Gm44503, Gm4707, Gm4922, Gm49486, Gm49948, Gm5089, Gm5444, Gm5468, Gm5901, Gm7008, Gm7073, Gm7361, Gm815, Gm8237, Gm826, Gm973, Gm9936, Gm9949, Gm9978, Gmcl1, Gmeb1, Gmeb2, Gmfg, Gmip,
Gmnn, Gmpr, Gnai1, Gnao1, Gnaq, Gnas, Gnat3, Gnb1l, Gne, Gng10, Gnl2, Gnpda1, Gnpnat1, Gnptg, Golga1, Golga5, Golgb1, Golph3, Golt1b, Gpalpp1, Gpam, Gpat2, Gpat4, Gpatch1, Gpatch3,
Gpatch8, Gpc1, Gpc4, Gpc5, Gpd2, Gphb5, Gphn, Gphr, Gpkow, Gpn1, Gpr108, Gpr146, Gpr155, Gpr161, Gpr20, Gpr26, Gpr3, Gpr35, Gpr63, Gprasp1, Gprc6a, Gprin3, Gpsm1, Gpsm2, Gpsm3,
Gramd1c, Gramd2a, Grb10, Grep1, Gria3, Grid2, Grid2ip, Grik2, Grin1, Grin2d, Grina, Grip1, Grip2, Grk3, Grm8, Grp, Grxcr1, Grxcr2, Gsap, Gse1, Gsg1, Gsg1l, Gsk3b, Gspt1, Gss,
Gsta4, Gstcd, Gstm1, Gtf2a1l, Gtf2b, Gtf2f2, Gtf2h1, Gtf2h4, Gtf2i, Gtf2ird1, Gtf2ird2, Gtf3c2, Gtf3c5, Gtf3c6, Gtpbp10, Gtpbp2, Gtpbp4, Gtpbp6, Gtse1, Guca1a, Gucd1, Gypa, Gzf1, H13, H1f3,
H1f5, H1f7, H1f9, H2-Q10, H2-Q2, H2-Q7, H2-T13, H2-T25, H2ac1, H2ac11, H2ac13, H2ac15, H2ac22, H2ac23, H2ac25, H2ac4, H2ac6, H2ac7, H2ac8, H2bc18, H2bc22, H2bc3, H2bc4, H2bc7, H3-3a,
H3c2, H4c1, H60b, Habp2, Hacd2, Hace1, Hadh, Hadha, Hagh, Hamp2, Hand2, Hap1, Hapln1, Harbi1, Haspin, Hat1, Haus5, Hbp1, Hbq1b, Hcfc1, Hcfc1r1, Hdac1, Hdac11, Hdac4, Hdac5,
Hdac8, Hdc, Hdgfl1, Hdgfl3, Hdhd2, Hdlbp, Heatr6, Hecw2, Helq, Helz, Hepacam2, Herc3, Hexb, Hexd, Hif3a, Higd1b, Higd2a, Hikeshi, Hilpda, Hinfp, Hint2, Hira, Hist1h2ap, Hivep1, Hk1,
Hmbox1, Hmces, Hmg20b, Hmga1, Hmgb1, Hmgcl, Hmgn3, Hmgxb4, Hmox1, Hmx2, Hnmt, Hnrnpab, Hnrnpf, Hnrnph1, Hnrnph3, Hnrnpl, Hnrnpr, Hoga1, Homer1, Hook1, Hook3, Hopx, Hoxa10, Hoxa11, Hoxa3,
Hoxa5, Hoxa7, Hoxb3, Hoxb6, Hoxd3, Hoxd9, Hpca, Hpn, Hps1, Hps4, Hps5, Hrc, Hs3st5, Hsd11b1, Hsd11b2, Hsd17b13, Hsd17b14, Hsd17b7, Hsd3b7, Hsdl2, Hsf2, Hsp90b1, Hspa12a, Hspa13, Hspa14,
Hspa1a, Hspa4l, Hspa5, Hspa8, Hspb3, Hspb9, Hspbap1, Hspd1, Hspe1, Hsph1, Htr1b, Htr1d, Htr5a, Htra1, Htra2, Huwe1, Hyal2, Hycc2, Hydin, Hyls1, Hypk, Iars1, Iars2, Ibtk, Ica1l,
Icam5, Ide, Idh2, Idh3b, Idh3g, Ier3ip1, Iffo1, Iffo2, Ifi35, Ifi44, Ifitm5, Ifnb1, Ifngr1, Ifnl2, Ifnl3, Ifrd1, Ifrd2, Ift140, Ift172, Ift54, Ift56, Ift70b, Ift88, Iftap, Igf1,
Igf2bp1, Igf2bp2, Igf2bp3, Igfals, Igfbp3, Igfbp4, Ighmbp2, Ighv1-74, Ighv2-6, Ighv5-4, Iglc2, Iglj2, Igsf5, Igsf8, Igsf9, Ihh, Iho1, Ikbkb, Ikbke, Ikbkg, Il11ra1, Il12a, Il13, Il17f, Il17rb,
Il18rap, Il19, Il1b, Il20rb, Il22ra2, Il3, Il34, Il4, Il4i1, Ildr1, Ilkap, Immp1l, Imp4, Impa2, Ina, Inca1, Ing3, Inhbb, Ino80d, Inpp1, Inpp4b, Inpp5a, Inpp5d, Inpp5f, Insig2,
Insyn2a, Ints1, Ints12, Ints13, Ints7, Ints9, Invs, Ip6k2, Ipo13, Ipo7, Ipo8, Ipo9, Iqcc, Iqce, Iqck, Iqcm, Iqsec1, Irag1, Irag2, Irak1, Irf2, Irf5, Irf6, Irgm1, Isca1,
Iscu, Isg20l2, Isoc1, Ist1, Itga3, Itga5, Itga6, Itga9, Itgb1, Itgb3bp, Itgb4, Itgb5, Itgb7, Itm2a, Itpk1, Itpr2, Itprid1, Itprip, Itsn1, Itsn2, Ivd, Ivns1abp, Jakmip1, Jakmip2, Jakmip3,
Jam2, Jam3, Jarid2, Jmjd4, Jmjd6, Jmy, Jph1, Kalrn, Kank1, Kansl1, Kansl3, Kash5, Kat6b, Katnal1, Katnal2, Kazn, Kbtbd12, Kbtbd3, Kbtbd6, Kcna2, Kcna5, Kcnab2, Kcnab3, Kcnb1, Kcnb2,
Kcnc1, Kcnc4, Kcng1, Kcng2, Kcng4, Kcnh2, Kcnh7, Kcnj1, Kcnj12, Kcnj16, Kcnj9, Kcnk2, Kcnk6, Kcnmb2, Kcnmb3, Kcnq5, Kcnt2, Kcp, Kctd10, Kctd17, Kctd4, Kctd5, Kdelr1, Kdm1a, Kdm1b,
Kdm2b, Kdm4d, Kdm8, Khdc1a, Khk, Kiaa0100, Kiaa1522, Kif11, Kif13a, Kif1a, Kif1c, Kif20a, Kif26b, Kif27, Kif2c, Kif3a, Kif5c, Kif7, Kifc3, Kin, Kirrel1, Klc3, Klf13, Klf17, Klf2,
Klf3, Klhdc3, Klhdc8a, Klhdc8b, Klhl17, Klhl20, Klhl23, Klhl26, Klhl3, Klhl34, Klhl38, Klk10, Klrb1b, Kmo, Kmt2e, Kmt5a, Knop1, Kntc1, Kpna1, Kpna2, Kpnb1, Krabd3, Krit1, Krr1, Krt13,
Krt23, Krt25, Krt31, Krt7, Krt71, Krtap10-34, Krtap10-4, Krtap19-4, Krtap21-1, Krtap29-1, Krtap4-7, Krtap7-1, Ktn1, Kyat1, L1td1, Lamb1, Lamc1, Lamc3, Lamp1, Lancl1, Lap3, Laptm5, Large2, Larp6, Lars1,
Las1l, Lat2, Lca5, Lce1b, Lcn11, Lcn4, Lcor, Lcp1, Lctl, Ldb1, Ldoc1, Leap2, Lef1, Lefty1, Lemd2, Leng1, Leng8, Leo1, Lepr, Letm2, Lgals12, Lgals3, Lgals7, Lgalslb, Lgi1,
Lgi4, Lgr6, Lhfpl5, Lhx5, Lifr, Lilra5, Lima1, Lime1, Limk1, Lin54, Lin7b, Lin9, Litaf, Lman1l, Lmna, Lmnb1, Lmnb2, Lmntd1, Lmo3, Lmo7, Lnpk, Lonrf1, Lonrf3, Lpcat2b, Lpcat3,
Lpin2, Lpo, Lpp, Lratd2, Lrch4, Lrif1, Lrig2, Lrig3, Lrmda, Lrp10, Lrp12, Lrp3, Lrp4, Lrp6, Lrpprc, Lrrc1, Lrrc20, Lrrc27, Lrrc28, Lrrc3, Lrrc37, Lrrc4, Lrrc41, Lrrc49, Lrrc4c,
Lrrc51, Lrrc63, Lrrc7, Lrrc74b, Lrrc75b, Lrrc78, Lrrc8d, Lrrc9, Lrrfip2, Lrtm2, Lsamp, Lsg1, Lsm1, Lsm14b, Lsm4, Lsm5, Lsp1, Lss, Lta4h, Ltbp1, Ltbp2, Ltbp4, LTO1, Luc7l3, Lurap1,
Luzp1, Luzp2, Ly6g6d, Ly6g6f, Ly6k, Lyar, Lynx1, Lypd1, Lypd4, Lypla1, Lztfl1, Mab21l1, Macf1, Macrod1, Mad1l1, Mad2l2, Madcam1, Maea, Maf1, Mag, Magi2, Magohb, Mamdc4, Maml2, Maml3,
Man1b1, Man1c1, Man2a1, Man2b2, Man2c1, Manba, Maoa, Map1s, Map2, Map2k2, Map2k4, Map2k5, Map2k6, Map2k7, Map3k20, Map3k3, Map3k4, Map3k5, Map3k6, Map3k7cl, Map4, Map4k2, Map4k4, Map6, Map7,
Mapk12, Mapk14, Mapk6, Mapk7, Mapk8, Mapre1, Mapre2, Marchf1, Marchf10, Marchf7, Marchf8, Mark2, Mars2, Marveld3, Mas1, Mast1, Mast2, Mastl, Mat2b, Matr3, Mau2, Mb, Mbtd1, Mbtps2, Mc1r,
Mcam, Mcc, Mccc1, Mcf2l, Mcm3, Mcm4, Mcm8, Mcmdc2, Mcoln1, Mcph1, Mctp2, Mcub, Mdfic, Mdh1, Mdh2, Mdm4, Mdn1, Me3, Mecom, Mecr, Med1, Med19, Med21, Med22, Med7,
Med8, Mef2c, Megf11, Megf6, Megf9, Meis2, Meltf, Mest, Metap1, Metap2, Mettl13, Mettl15, Mettl17, Mettl25, Mettl25b, Mettl3, Mettl6, Mettl8, Mettl9, Mex3c, Mff, Mfsd1, Mfsd6, Mga, Mgam,
Mgarp, Mgat1, Mgat2, Mgat4a, Mgat5b, Mgst3, Mia2, Mia3, Mical1, Mical2, Micall1, Micos10, Micu1, Micu3, Mid2, Mien1, Miga1, Miip, Milr1, Mindy2, Mink1, Miox, Mki67, Mkln1, Mkrn1,
Mkrn3, Mks1, Mlip, Mllt1, Mllt10, Mllt3, Mllt6, Mlph, Mmaa, Mmd2, Mme, Mmel1, Mmp23, Mmp9, Mms19, Mms22l, Mmut, Mnat1, Mnmip1, Mob1b, Mob4, Mobp, Mog, Mon1a, Morc2a
